ATF6 (activating transcription factor 6)
Homo sapiens, ChEA3 tissue library, adipose

Content: genes co-expressed with the factor in samples of this tissue

Co-expressed genes (300):
VPS8, UBR1, PPIP5K2, VPS13A, ZNF426, SPICE1, NAPG, NPAT, RAPGEF6, N4BP2, AVL9, NAA25, AQR, SCLT1, TMEM33, UGGT1, SRFBP1, VCPIP1, DIP2B, CLOCK, DMXL1, VPS50, DENND4A, LARP1B, PHF14,
LATS1, BDP1, PIK3C3, PHACTR2, TOGARAM1, SBNO1, APC, KDM5A, CSPP1, TTC21B, RICTOR, KIAA0586, SETX, WASHC4, TRIP12, DCP2, QSER1, SOCS4, CNST, BMP2K, MAN1A2, LEMD3, ZNF148, BBS9, MED13,
ERCC6L2, CEP350, ZNF800, HUS1, NUP58, AFG2A, BRWD3, AFF4, TRIP11, ATAD2B, BRWD1, SENP5, ALS2, UBR5, CHD9, ASXL2, FANCM, CAMSAP2, CDYL, RBM27, ZNF81, HOOK3, ZEB2, TAF2, ARFGEF2,
CLASP2, CCNT1, PHF20L1, PRDM5, ZNF568, XRN1, SENP1, MTO1, SPG11, PTAR1, GTF3C3, DENND4C, UBE4A, NCOA2, TMED8, G3BP1, ZBTB21, ICE1, MGA, PALS2, TLK1, INVS, ZNF451, ZRANB3, TMEM106B,
DHX36, GDAP2, XPO4, DNAJC3, ATRX, ZDBF2, ANKRD17, ATXN7, OTULIN, BRAF, ZNF292, ARHGAP5, SNX30, USP45, DNAJC16, CTDSPL2, TET2, TRAPPC11, ZNF644, CEP97, RIF1, DICER1, PDZD8, FAF1, ATP6V0A2,
CPLANE1, TTC39B, RLIM, RRP15, LCLAT1, AHCTF1, CCP110, SHPRH, DNAJC24, NF1, MCM9, UBA6, AP1G1, BLTP3B, ADAM17, KDM4C, TRAPPC10, LMBRD2, MTR, LTN1, TMEM181, PATJ, TOR1AIP2, NIN, ITCH,
GIGYF2, ZNF200, PHF20, ANKRD26, USP25, MIB1, TRDMT1, ACAP2, GALK2, ZNF484, RAB3GAP2, MAP3K2, KIDINS220, AP4E1, REST, DENND1B, ZNF141, ALMS1, DIS3, CCDC186, FBXO34, TP53BP1, PTBP3, EXOC8, ZNF708,
PAPOLG, ATG2B, JMY, FRYL, TNKS, ZNF714, APLF, TUT4, TGS1, UBE2W, CYP20A1, B3GALNT2, ZNF236, FNDC3A, LIN54, UBN2, CHD6, FNDC3B, IREB2, UTP20, ZNF573, AREL1, CNTLN, RNF168, RNMT,
UBR3, ZBTB11, MTX3, TMEM67, ZNF407, CENPC, TUT7, LARS1, ANKIB1, KIAA0825, SKIC3, CCNJ, GPATCH2L, ECPAS, TCF12, LCOR, BBX, FBXO38, DDX6, ATM, ZNF562, SEC24B, MPHOSPH9, DZIP3, MKLN1,
PRKD3, RAB22A, RUFY2, TRAF6, PHIP, WDR44, ANKRD50, FRS2, PIBF1, PKN2, ZNF841, USF3, TRPM7, USP38, SDCCAG8, UBXN2B, KLHL28, SPAST, PHC3, USO1, CBX5, ZNF587B, LARP4, FBXL4, ELK4,
AGPS, CPD, TEX10, DNAJC13, RFFL, INTS2, ZZZ3, PIK3C2A, HACE1, PCDH9, FEM1C, POU2F1, ZBED6, RIOK2, LRP6, RALGAPB, SYDE2, MFAP3, PIKFYVE, ZNF776, SCAPER, FNIP1, AGO3, TNRC6B, TCP11L1,
LRRC58, ZBTB41, CAND1, TRIM24, DYM, MTPAP, MALT1, GNL3L, RANBP2, RANBP17, NEK1, SNAPC3, ZC3H12C, USP37, ZNF250, NUFIP2, STRN3, TMPPE, CEP78, TRNT1, SEL1L, TTF2, TASOR2, ZNF780A, HECTD1
